Transcription factor: ARHGAP35 (Rho GTPase activating protein 35)
Species: Homo sapiens
Database: ChEA3 tissue library, all tissues
Content: genes co-expressed with the factor in samples of this tissue

Co-expressed genes (300):
CDC42BPB, PRRC2B, HDLBP, EIF4G1, PRRC2A, DYNC1H1, NUMA1, MTCL2, HUWE1, MEGF8, ATN1, DAG1, NFE2L1, FAM168B, BLTP2, ANKRD52, ZC3H7B, MAP4, APP, SPTAN1, NDST1, MPRIP, TAOK2, AP2B1, GNB1,
RAD23B, CNOT12, SEC16A, DYNLL2, PTPN11, HNRNPUL1, TMEM63B, GPR107, FAM168A, AKT1, RAB11FIP5, DAB2IP, NCOR2, ATP2A2, PRPF8, KIF1C, GANAB, CEP170B, MTSS2, SCAF1, TCF20, ATRN, DVL3, GTF3C1, INTS1,
SPTBN2, ACTN4, ZNF664, ABL1, ATXN7L3, RAI1, PRR12, YWHAG, SUPT6H, TRIO, ZBTB47, HTT, SPTBN1, CIC, BCL9L, PHF2, SREBF2, ARF3, NFIX, PLXNB2, ARHGEF17, CENPB, CLTC, CLPTM1, SRRM2,
PTPRS, AKAP1, SRCAP, LARP1, AGAP1, PTPA, TNRC18, TRRAP, GTF2I, PCNX3, NOP9, CARM1, CHD3, TNPO2, SKI, SBF1, RERE, GBF1, NACC1, INPPL1, HYOU1, AFF4, AP3D1, AP2A1, MYO1C,
WNK1, STRN4, PTK7, MLEC, KDM5C, PLCG1, ARHGEF12, GCN1, SEC61A1, TBC1D9B, NACC2, NOMO1, RANGAP1, ACACA, CHD4, FBXL19, SMG5, EEF2, LSM14B, VAV2, LAMB2, CANX, SCRIB, HDGF, UBR4,
PKD1, LRP5, ADCY6, BCAR1, AGRN, ADD1, MINK1, PLXNA1, HIPK2, ERF, BAG6, GIT1, SLC7A1, KLC2, PTMS, HCFC1, UBA1, RAB5B, NHSL3, UPF1, HNRNPUL2, HECTD4, CTIF, CTNND1, PTPRF,
FLNB, ZMIZ2, ARHGEF11, CTNNA1, SLC39A7, RP11-958N24.1, TEAD1, LZTS2, PIP5K1C, HNRNPUL2-BSCL2, CELSR2, U2AF2, TOM1L2, KDM3B, ADGRL1, SLC4A2, ERGIC1, SYNGAP1, DNAJC5, TBC1D16, ACIN1, MLLT1, MAST2, MGAT4B, FAM120A,
IPO7, PIEZO1, LASP1, ATP9A, CLPB, CLUH, CLIP2, PKD1P1, TRIP12, LLGL1, IGSF3, PTPRK, DDR1, TRAF7, SH3BP4, NFIC, IRS1, LMNB2, PKM, LRP1, LAMC1, BRPF3, RALGAPB, YLPM1, KHSRP,
BCL2L2, LMTK2, ZCCHC14, PI4KA, ZFYVE9, PIK3R2, TRIM28, POLR2A, NCKAP1, NEO1, TJP1, ARHGAP21, PAFAH1B1, DDB1, SNRNP200, MBTPS1, SELENON, EPB41L1, SORT1, DCTN1, ARFGEF2, PTPN23, PKP4, SNX33, NLGN2,
EXOC7, TESK1, FASN, TMEM132A, HNRNPL, ABCA2, KIF13A, NSD2, FUBP3, CALM3, TMEM184B, ITPR3, UBFD1, SH3PXD2A, ZFP91, PACS2, CCDC85C, UBE3C, USP5, NIBAN2, FOXP4, MYOF, FLNA, ZDHHC5, CAPNS1,
SYMPK, CMTM4, SCRN1, FGFRL1, EEF1A2, KIF1B, CDK16, MYH9, INCENP, SPATA20, UBTF, SLC25A23, ARHGAP23, DIDO1, PRKCSH, SACK1H, UBQLN1, DNAJB2, SORBS3, HERC2, GLYR1, LMTK3, TSPAN9, PCYT2, ZHX3,
GPC1, MTOR, ACAP3, ZBTB4, ADGRB2, CALR, OGDH, MTA1, PANK3, GSK3B, TTYH3, BPNT2, CCAR2, ZNF609, PRKACA, GDI1, BTBD2, ATP1A1, CUEDC1, SEPTIN9, NSD1, ATXN2L, CANT1, SMG7, GNL1
